regulation of protein tyrosine kinase activity
Homo sapiens, Gene Ontology annotations

Any process that modulates the rate, frequency, or extent of protein tyrosine kinase activity.

Identifier: GO:0061097
Parent terms: is a regulation of protein kinase activity; is a regulation of peptidyl-tyrosine phosphorylation
Child terms with annotated genes: positive regulation of protein tyrosine kinase activity (8); negative regulation of protein tyrosine kinase activity (12)
Aspect: biological process
Evidence codes: ISS sequence or structural similarity

Genes annotated directly (2):
- RAP2C (RAP2C, member of RAS oncogene family): involved in, ISS
- RAP2B (RAP2B, member of RAS oncogene family): involved in, ISS

Further genes annotated to more specific terms (19):
- ABI1 (abl interactor 1)
- CASS4 (Cas scaffold protein family member 4)
- CHMP6 (charged multivesicular body protein 6)
- CSF1R (colony stimulating factor 1 receptor)
- DOK7 (docking protein 7)
- ERRFI1 (ERBB receptor feedback inhibitor 1)
- GPRC5A (G protein-coupled receptor class C group 5 member A)
- LILRA5 (leukocyte immunoglobulin like receptor A5)
- NEDD9 (neural precursor cell expressed, developmentally down-regulated 9)
- PTK6 (protein tyrosine kinase 6)
- SNX6 (sorting nexin 6)
- SOCS4 (suppressor of cytokine signaling 4)
- SOCS5 (suppressor of cytokine signaling 5)
- SRCIN1 (SRC kinase signaling inhibitor 1)
- TSG101 (tumor susceptibility 101)
- UNC119 (unc-119 lipid binding chaperone)
- VPS25 (vacuolar protein sorting 25 homolog)
- ZFYVE28 (zinc finger FYVE-type containing 28)
- ZGPAT (zinc finger CCCH-type and G-patch domain containing)
